# AIMP2-DX2-IN-1

Organism: Homo sapiens
Source: Probes & Drugs

Targets (5):
- AIMP2 (aminoacyl tRNA synthetase complex interacting multifunctional protein 2): cellular pActivity 6.97
- CYP1A2 (cytochrome P450 family 1 subfamily A member 2): biochemical pActivity 5.79
- CYP2C19 (cytochrome P450 family 2 subfamily C member 19): biochemical pActivity 6.64
- CYP2C9 (cytochrome P450 family 2 subfamily C member 9): biochemical pActivity 6.25
- CYP2D6 (cytochrome P450 family 2 subfamily D member 6 (gene/pseudogene)): biochemical pActivity 4.91
